Set: transition metal ion transport (GO:0000041)
Species: Caenorhabditis elegans
Database: WormEnrichr library Coexpression Predicted GO Biological Process 2018
Set type: genes predicted for the term from their co-expression with genes already linked to it

Genes (200):
unc-77, amt-3, F54C9.7, flp-22, twk-17, ncx-4, cdka-1, ser-3, glr-3, unc-10, irk-3, rga-6, lgc-10, egl-8, tag-151, unc-79, ubc-17, ckr-2, tom-1, amt-2, C01C4.3, tank-1, trk-1, deg-3, gbb-2,
unc-32, ccb-1, unc-104, pde-6, cal-8, pde-1, lgc-41, egl-2, gcy-7, snt-5, lgc-57, glc-3, ckk-1, npr-4, gcy-15, gpa-2, nca-2, twk-39, npr-28, nlp-1, ceh-14, abts-1, cdk-14, unc-7, unc-9,
avr-15, lite-1, acr-18, snt-7, egl-21, grk-2, snt-1, klu-1, cpna-4, rbf-1, eat-4, dkf-2, tpa-1, mod-1, sulp-1, nep-2, unc-31, lgc-37, F10E7.9, mef-2, K09E9.4, hecw-1, unc-2, tbc-8, camt-1,
dop-5, pde-4, flp-7, cwp-5, nlp-7, snt-3, nlp-2, lgc-58, mod-5, Y92H12A.2, cal-2, acr-5, nhx-8, cha-1, twk-29, madd-4, gpcp-1, mec-4, cab-1, rab-3, plc-1, nhr-6, lgc-30, npr-3, dgk-1,
slo-2, unc-64, lin-14, scd-2, kin-1, egl-36, lgc-50, sta-1, gar-1, unc-25, F46F11.1, qui-1, flp-9, unc-58, gpa-7, gpa-3, unc-41, gcy-28, pck-1, unc-13, npr-17, cpna-5, dop-2, daf-37, ace-2,
lgc-46, abts-3, dop-1, tbc-17, nlp-14, egl-10, tyra-3, ida-1, lgc-56, unc-63, pept-3, ceh-18, sbt-1, gbb-1, gap-1, pde-3, F21D12.3, catp-7, aex-6, unc-80, mec-1, kcc-2, ceh-24, tax-6, twk-7,
aat-5, odr-3, dyn-1, tmc-1, egl-47, snt-4, flp-20, abt-2, npr-16, npr-1, ubc-21, daf-38, lgc-35, flp-1, klu-2, gnrr-4, saeg-1, pdfr-1, cal-4, jnk-1, egl-3, ptl-1, gpa-14, cccp-1, npr-27,
gcy-12, cho-1, acr-19, unc-103, flp-18, tbc-16, K11H12.9, unc-17, gar-2, ser-4, snn-1, tat-2, marc-5, olrn-1, unc-18, dop-6, rimb-1, mgl-2, mca-3, M03C11.1, kcnl-2, daf-5, odr-10, mgl-3, ubc-8
